GO term: hydrolase activity, acting on glycosyl bonds
Species: Caenorhabditis elegans
Database: Gene Ontology annotations
Description: Catalysis of the hydrolysis of any glycosyl bond.
Identifier: GO:0016798
Synonyms: glycosidase activity
Parent terms: is a hydrolase activity
Child terms with annotated genes: hydrolase activity, hydrolyzing O-glycosyl compounds (75); hydrolase activity, hydrolyzing N-glycosyl compounds (6)
Aspect: molecular function
Evidence codes: IEA electronic annotation

Genes annotated directly: enables, IEA (4):
lys-6 lys-4 lys-10 ilys-5

Further genes annotated to more specific terms (77):
- aagr-1 (P-type domain-containing protein)
- aagr-2 (P-type domain-containing protein)
- aagr-3 (Glucosidase II subunit alpha)
- aagr-4 (Glycoside hydrolase family 31 N-terminal domain-containing protein)
- agl-1 (Glycogen debranching enzyme)
- aman-1 (Alpha-mannosidase)
- aman-2 (Alpha-mannosidase)
- aman-3 (Alpha-mannosidase)
- atgp-1 (Aamy domain-containing protein;alpha-glucosidase)
- B0035.3 (Macro domain-containing protein)
- bgal-1 (Beta-galactosidase)
- bgal-2 (Glycoside hydrolase 35 catalytic domain-containing protein)
- C29E4.10 (Putative galactocerebrosidase)
- C33G3.4 (putative beta-mannosidase)
- C47E12.3 (alpha-1,2-Mannosidase)
- C50B6.7 (Alpha-amylase)
- chhy-1 (Chondroitin hydrolase)
- cht-1 (putative endochitinase)
- cht-2 (GH18 domain-containing protein)
- cht-3 (Chitinase-like protein C25A8.4)
- cht-4 (GH18 domain-containing protein)
- cht-5 (Glycoside hydrolase family 19 catalytic domain-containing protein)
- cht-6 (Glycoside hydrolase family 19 catalytic domain-containing protein)
- F10C2.5 (alpha-1,2-Mannosidase)
- F13H8.3 (Inosine/uridine-preferring nucleoside hydrolase domain-containing protein)
- gana-1 (Alpha-galactosidase)
- gba-1 (Putative glucosylceramidase 1)
- gba-2 (Putative glucosylceramidase 2)
- gba-3 (Putative glucosylceramidase 3)
- gba-4 (Putative glucosylceramidase 4)
- hex-1 (Beta-hexosaminidase A)
- hex-2 (beta-N-acetylhexosaminidase)
- hex-3 (beta-N-acetylhexosaminidase)
- hex-4 (beta-N-acetylhexosaminidase)
- hex-5 (beta-N-acetylhexosaminidase)
- hpo-13 (Non-lysosomal glucosylceramidase)
- ilys-1 (lysozyme)
- ilys-2 (Invertebrate-type lysozyme 2)
- ilys-3 (Invertebrate-type lysozyme 3)
- ilys-4 (lysozyme)
- ilys-6 (Invertebrate-type lysozyme 6)
- K09E4.4 (Alpha-N-acetylglucosaminidase)
- klo-1 (Glycoside hydrolase family 1 protein)
- klo-2 (Glycoside hydrolase family 1 protein)
- lmd-4 (LysM domain-containing protein)
- lmd-5 (LysM Domain (peptidoglycan binding) protein)
- lys-1 (Lysozyme-like protein 1)
- lys-2 (Lysozyme-like protein 2)
- lys-3 (Lysozyme-like protein 3)
- lys-5 (Lysozyme-like protein 5)
- lys-7 (Lysozyme-like protein 7)
- lys-8 (LYSozyme)
- mans-1 (alpha-1,2-Mannosidase)
- mans-2 (Mannosyl-oligosaccharide 1,2-alpha-mannosidase mans-2)
- mans-3 (alpha-1,2-Mannosidase)
- mans-4 (alpha-1,2-Mannosidase)
- mogs-1 (Mannosyl-oligosaccharide glucosidase)
- nth-1 (Endonuclease III homolog)
- oga-1 (protein O-GlcNAcase)
- parg-1 (Poly(ADP-ribose) glycohydrolase 1;poly(ADP-ribose) glycohydrolase)
- parg-2 (Poly(ADP-ribose) glycohydrolase 2)
- R03E9.2 (Glycosyl hydrolase family 63 C-terminal domain-containing protein)
- R08F11.1 (Glycosyl-hydrolase family 116 catalytic region domain-containing protein;Non-lysosomal glucosylceramidase)
- R10D12.15 (Glycoside hydrolase family 19 catalytic domain-containing protein)
- T04A8.7 (1,4-alpha-glucan branching enzyme)
- T26F2.1 (Glycoside hydrolase family 19 catalytic domain-containing protein)
- tir-1 (ADP-ribosyl cyclase/cyclic ADP-ribose hydrolase;NAD(+) hydrolase tir-1;Sterile alpha and TIR motif-containing protein 1)
- tre-1 (Trehalase)
- tre-2 (Trehalase)
- tre-3 (Trehalase)
- tre-4 (Trehalase)
- tre-5 (Trehalase)
- ung-1 (Uracil-DNA glycosylase)
- W03G11.3 (Putative alpha-L-fucosidase)
- Y105E8B.9 (Beta-glucuronidase)
- Y43F8C.13 (Nucleoside hydrolase)
- ZC506.1 (alpha-1,2-Mannosidase)
